Hemoglobin D disease
Homo sapiens, Orphanet rare diseases and associated genes

Hemoglobin D disease(HbD) is a hemoglobinopathy characterized by production of abnormal variant hemoglobin known as hemoglobin D, with no or mild clinical manifestations (splenomegaly, very mild anemia).

Identifier: ORPHA:90039
Parent terms: is a Genetic hemoglobinopathy; is a Hemoglobinopathy

Associated genes (1):
- HBB (hemoglobin subunit beta): disease-causing germline mutation(s), PMID:11757720 PMID:25332633
